LN229
Homo sapiens, Harmonizome dataset CCLE Cell Line Gene Mutation Profiles

Human brain, right frontal parieto-occipital cortex, glioblastoma cell line; established from a 60 years old white female. (BRENDA Tissue and Enzyme Source Ontology, BTO_0002004)

Set type: cell line
Association: gene-cell line associations by mutation of gene in cell line
Measurement: gene mutation by hybrid capture sequencing

Genes (98):
ADAM17 ADAM28 ADGRB3 ADGRG4 AKAP12 AKAP4 BAG6 BCL3 BICRA BUB1 CAMKV CDC25C CDKL2 CHD1 CIC CLTCL1 CNTN6 COL14A1 EIF4E ELK1 EPHA6 EPHB6 ERBB2 ETV1 FANCC
FANCM FBN1 FBN2 FGFR3 FLI1 FLT1 FMN2 FZD1 GRIA3 GUCY2C HNF1A ILK ITIH6 ITPR1 ITPR2 KLK7 LIFR LRP1 LRP1B LZTR1 MAML3 MAP3K1 MAP3K14 MAP3K2 MAP3K9
MFSD2A MTOR NCAM1 NCOA1 NCOA3 NEK3 NEXMIF NIPBL NPR1 NR1H2 NYNRIN PAPPA PARP1 PATZ1 PAX3 PCM1 PDE4DIP PIK3R1 PIM2 PLD1 PRAME PRKAA1 PRKDC PRKX PTPN11
PXDN RAD21 RARG RECQL4 RFC4 ROCK2 RUNX1T1 SKP2 SORL1 STAG3 TCF21 TEC TENM1 TIAM1 TLK1 TLR9 TNRC6B TP53 TRIO TRPM8 USP6 VEGFC ZAP70
